Organism: Schizosaccharomyces pombe
Source: PomBase single-locus phenotype annotations

Genes whose perturbation gives this phenotype (1):
- blt1 (ubiquitin domain-like protein Blt1): blt1delta (deletion, microscopy) PMID:24790095

Phenotype: decreased duration of protein localization to actomyosin contractile ring
A cell phenotype observed in the vegetative growth phase of the life cycle in which a protein is localized to the actomyosin contractile ring for a shorter time than normal.
Identifier: FYPO:0005021
Synonyms: decreased duration of protein localisation to actomyosin contractile ring; decreased duration of protein localization to actomyosin contractile ring during vegetative growth; decreased duration of protein localization to actomyosin contractile ring involved in mitotic cytokinesis; decreased duration of protein localization to cytokinetic contractile ring; decreased duration of protein localization to mitotic contractile ring; reduced duration of protein localization to actomyosin contractile ring
Parent terms: is a abnormal protein localization to actomyosin contractile ring
